# CITALOPRAM

Organism: Homo sapiens
Source: Harmonizome dataset DGIdb Drug Targets 2026
Set type: drug
Association: protein-drug associations by data aggregation and curation
Measurement: association by data aggregation

A racemate comprising equimolar amounts of (R)-citalopram and its enantiomer, escitalopram. It is used as an antidepressant, although only escitalopram is active. (Chemical Entities of Biological Interest Ontology, CHEBI_3723)

Genes (38):
- BMP5 (bone morphogenetic protein 5)
- GLDC (glycine decarboxylase)
- PAPLN (papilin, proteoglycan like sulfated glycoprotein)
- RFK (riboflavin kinase)
- METTL21A (methyltransferase 21A, HSPA lysine)
- COL26A1 (collagen type XXVI alpha 1 chain)
- CREB1 (cAMP responsive element binding protein 1)
- RPP30 (ribonuclease P/MRP subunit p30)
- ERICH3 (glutamate rich 3)
- NEDD4L (NEDD4 like E3 ubiquitin protein ligase)
- SRP19 (signal recognition particle 19)
- REEP5 (receptor accessory protein 5)
- DTNBP1 (dystrobrevin binding protein 1)
- FAIM2 (Fas apoptotic inhibitory molecule 2)
- IL11 (interleukin 11)
- SLITRK5 (SLIT and NTRK like family member 5)
- TPH1 (tryptophan hydroxylase 1)
- CYP2C18 (cytochrome P450 family 2 subfamily C member 18)
- RORA (RAR related orphan receptor A)
- FKBP5 (FKBP prolyl isomerase 5)
- GRIK4 (glutamate ionotropic receptor kainate type subunit 4)
- KCNE1 (potassium voltage-gated channel subfamily E regulatory subunit 1)
- CRHR2 (corticotropin releasing hormone receptor 2)
- GRIK2 (glutamate ionotropic receptor kainate type subunit 2)
- KCNE2 (potassium voltage-gated channel subfamily E regulatory subunit 2)
- GRK5 (G protein-coupled receptor kinase 5)
- SERPINE1 (serpin family E member 1)
- GRIA3 (glutamate ionotropic receptor AMPA type subunit 3)
- HTR1B (5-hydroxytryptamine receptor 1B)
- CACNA1C (calcium voltage-gated channel subunit alpha1 C)
- SLC6A4 (solute carrier family 6 member 4)
- GSK3B (glycogen synthase kinase 3 beta)
- SLC6A2 (solute carrier family 6 member 2)
- KCNH2 (potassium voltage-gated channel subfamily H member 2)
- CYP2C19 (cytochrome P450 family 2 subfamily C member 19)
- CYP2C9 (cytochrome P450 family 2 subfamily C member 9)
- CYP2D6 (cytochrome P450 family 2 subfamily D member 6 (gene/pseudogene))
- EHMT2 (euchromatic histone lysine methyltransferase 2)

Link: https://dgidb.org/results?searchType=drug&searchTerms=CITALOPRAM
